# trehalose metabolic process

Organism: Pseudomonas aeruginosa PAO1
Source: Gene Ontology annotations
Aspect: biological process
Evidence codes: IEA electronic annotation

The chemical reactions and pathways involving trehalose, a disaccharide that consists of two molecules of glucose and is isomeric with sucrose.

Genes annotated directly (1):
- treA (trehalase): involved in, IEA

Further genes annotated to more specific terms (2):
- PA2162 (malto-oligosyltrehalose synthase)
- PA2164 (glycosyl hydrolase)

Identifier: GO:0005991
Synonyms: mycose metabolic process; mycose metabolism; mykose metabolic process; mykose metabolism; trehalose metabolism
Parent terms: is a disaccharide metabolic process
Child terms with annotated genes: trehalose biosynthetic process (2); trehalose catabolic process (1)
